Organism: Rattus norvegicus
Source: Gene Ontology annotations
Aspect: biological process
Evidence codes: IEA electronic annotation; ISO sequence orthology

Genes annotated directly (3):
- Hey2 (hes-related family bHLH transcription factor with YRPW motif 2): involved in, IEA
- Mdm2 (MDM2 proto-oncogene): acts upstream of or within, ISO | involved in, IEA
- Mdm4 (MDM4 regulator of p53): acts upstream of or within, ISO | involved in, IEA

Genes annotated directly: involved in, IEA; ISO (4):
- Hey1 (hes-related family bHLH transcription factor with YRPW motif 1)
- Heyl (hes-related family bHLH transcription factor with YRPW motif-like)
- Notch1 (notch receptor 1)
- Zfpm1 (zinc finger protein, multitype 1)

Genes annotated directly: acts upstream of or within, ISO (4):
Bmp2, Ccn1, Gata4, Tbx5

Genes annotated directly: involved in, ISO (4):
- Tgfb2 (transforming growth factor, beta 2)
- Tgfbr2 (transforming growth factor, beta receptor 2)
- Slit3 (slit guidance ligand 3)
- Acvr1 (activin A receptor type 1)

Shown not to apply (1):
Bmpr2

Further genes annotated to more specific terms (13):
- Bmpr1a (bone morphogenetic protein receptor type 1A)
- Bmpr2 (bone morphogenetic protein receptor type 2)
- Twist1 (twist family bHLH transcription factor 1)
- Efna1 (ephrin A1)
- Adamts19 (ADAM metallopeptidase with thrombospondin type 1 motif, 19)
- Olfm1 (olfactomedin 1)
- Sox4 (SRY-box transcription factor 4)
- Axin2 (axin 2)
- Dchs1 (dachsous cadherin-related 1)
- Naglu (N-acetyl-alpha-glucosaminidase)
- Smad6 (SMAD family member 6)
- Zfpm2 (zinc finger protein, multitype 2)
- Smad4 (SMAD family member 4)

GO term: atrioventricular valve morphogenesis
The process in which the structure of the atrioventricular valve is generated and organized.
Identifier: GO:0003181
Synonyms: AV valve morphogenesis
Parent terms: is a heart valve morphogenesis; part of atrioventricular valve development
Child terms with annotated genes: mitral valve morphogenesis (14); tricuspid valve morphogenesis (7); atrioventricular valve formation (9)
